GO term: negative regulation of chemokine (C-C motif) ligand 4 production
Species: Gallus gallus
Database: Gene Ontology annotations
Description: Any process that stops, prevents, or reduces the frequency, rate, or extent of production of chemokine (C-C motif) ligand 4.
Identifier: GO:0071644
Synonyms: negative regulation of CCL4 production; negative regulation of MIP-1b production
Parent terms: is a negative regulation of chemokine production; is a regulation of chemokine (C-C motif) ligand 4 production
Regulates: negatively regulates chemokine (C-C motif) ligand 4 production
Aspect: biological process
Evidence codes: IEA electronic annotation

Genes annotated directly (1):
- ARG2 (arginase 2): involved in, IEA
